GO term: positive regulation of mating projection assembly
Species: Candida dubliniensis CD36
Database: Gene Ontology annotations
Description: Any process that activates or increases the frequency, rate or extent of mating projection assembly.
Identifier: GO:1902917
Synonyms: up regulation of mating projection assembly; up-regulation of mating projection assembly; upregulation of mating projection assembly
Parent terms: is a regulation of mating projection assembly; is a positive regulation of developmental process; is a positive regulation of plasma membrane bounded cell projection assembly; part of positive regulation of conjugation with cellular fusion
Regulates: positively regulates mating projection formation
Aspect: biological process
Evidence codes: IEA electronic annotation

Genes annotated directly: acts upstream of or within, IEA (4):
- CDC42 (Rho family GTPase)
- CDC24 (Rho family guanine nucleotide exchange factor)
- RAS1 (Ras family GTPase)
- BEM1 (phosphatidylinositol-3-phosphate-binding protein)
